# GOBP_TERPENOID_CATABOLIC_PROCESS

Organism: Mus musculus
Source: MSigDB 2026.2.Mm, GO biological process

terpenoid catabolic process

Members (6):
Cyp26b1, Bco2, Cyp26c1, Plpp6, Cyp2w1, Cyp26a1

Exact source: GO:0016115
